XIRP1 (Homo sapiens): relations recorded in MSigDB transcription factor motif sets

XIRP1 has its expression controlled by ATF4; EGR1; EGR2; EGR3; GATA1; JUN; MEF2A; MYOD1; REPIN1; SP1; TCF3.